PD242091
Homo sapiens, Probes & Drugs

Targets (5):
- DRD2 (dopamine receptor D2): biochemical pActivity 6.08
- HTR2A (5-hydroxytryptamine receptor 2A): biochemical pActivity 6.29
- SIGMAR1 (sigma receptor chaperone 1): biochemical pActivity 8.73
- SLC6A3 (solute carrier family 6 member 3): biochemical pActivity 8.22
- SLC6A4 (solute carrier family 6 member 4): biochemical pActivity 6.43
